PMC8931935-JCB 202104022 DataS2.xlsx-Venn Down-Unchanged correlation-Common To Our Bioset Musc Atrophy And Musc DMD
Homo sapiens, Enrichr library Rummagene signatures

Study: PMC8931935
Set type: gene sets mined from supplementary tables of open-access papers
Resource: https://rummagene.com/

Labelled down (248):
ABCA13, ABCA2, ABCG5, ACSM5, ADM2, AGAP3, AKNAD1, ALX1, ANXA11, APBA3, AQP9, ARHGAP1, ART4, ASB9, ASCL3, ASIC2, ATG2A, ATG9A, ATP6V0E2, ATRNL1, B3GALT2, BAG6, BANP, BEST2, BLTP3B,
BMPR1B, BNC1, C1QL2, CANT1, CCDC175, CCDC30, CCNB1IP1, CD28, CDC42BPB, CDH17, CDKN2A, CERS2, CFAP263, CLCNKA, CLCNKB, CLDN10, CLPTM1L, CLTRN, CNR1, COX18, CPA2, CTAGE1, CTAGE15, CTAGE4, CTAGE6,
CTAGE8, CTAGE9, CTC1, CYP7B1, DDX54, DEGS2, DES, DHRS13, ECE1, EID2, ELF4, ENG, ENO2, ENPP6, EOGT, EPHB6, ERI3, EXOC2, EXOC7, FAM234A, FAM89B, FBP1, FCSK, FGD3, FGF10,
FJX1, FLRT3, FMNL1, FOXC2, FOXF2, FREM3, FTH1P19, FTHL17, FZD3, G6PC2, G6PC3, GABRB1, GAD1, GAL, GAPT, GCNT4, GEM, GLIPR1L2, GORASP2, GOT1L1, GPATCH2, GPR17, GPR75, GREB1, GRIP1,
GRWD1, GSPT2, GSX2, GTF3C4, HAPLN4, HCAR1, HECA, HIF1AN, HMCN1, HOXA7, HSFY1, HSFY2, IRAK1BP1, JOSD1, KAT2A, KCNA10, KCNH5, KCNJ10, KCNK4, KCTD20, KIF21A, KLHDC7B, KLRC4-KLRK1, KLRK1, LBX1,
LCN12, LDLRAD2, LIM2, LIMK2, LIPC, LRP10, LRRC58, LY6G5C, MAST2, MEI4, MGARP, MIA2, MINK1, MLF2, MNX1, MOGAT2, MPZL3, MST1R, MTX1, MYB, NAA60, NAT1, NAT2, NAXE, NCS1,
NLRP6, NPAS3, NPAS4, NTRK1, OBI1, OCA2, ODAD2, OLIG3, OR10J5, OSCAR, OTUD5, PADI4, PALS1, PATE2, PCDH15, PDCD10, PHB2, PIGS, PIGW, PLG, PNLIPRP1, POPDC3, PRKCSH, PRRC2B, PTK7,
PTOV1, PTRHD1, RABGGTA, RASGEF1C, RBM41, RCE1, REM2, RNASE12, RPS2, RSPO1, RTN4RL2, RUMY1, RUMY2, RUMY3, RUMY4, SACK1C, SCAMP3, SCGB1A1, SERPINA9, SKI, SLC18A1, SLC25A38, SLC35A4, SLC35B2, SLC49A4,
SLC4A10, SLC6A4, SLC9A1, SLCO2A1, SLITRK4, SMAD4, SMPX, SMS, SNRPC, SNX16, SPTSSB, SSBP2, ST6GALNAC5, STOX1, SULT1B1, SYNGR4, SYNPR, SYT16, TACR2, TAF1C, TAT, TBC1D2, TBC1D25, TBX19, TESPA1,
TM9SF1, TMBIM6, TMEM139, TMEM200B, TMEM200C, TMEM201, TMEM229A, TMEM43, TMIE, TMUB1, TPH2, TREX2, TSPAN8, TTLL12, TUBAL3, USP6NL, WDR81, WNT7A, WSB2, ZFP30, ZNF250, ZNF276, ZNF319
